# Complete duplication of thumb phalanx

Organism: Homo sapiens
Source: DisGeNET, all sources
Class: Finding

Score 0.1 to 0.3 (8):
- FANCA (FA complementation group A)
- FANCC (FA complementation group C)
- FANCD2 (FA complementation group D2)
- FANCE (FA complementation group E)
- NAA10 (N-alpha-acetyltransferase 10, NatA catalytic subunit)
- MAGEL2 (MAGE family member L2)
- BCOR (BCL6 corepressor)
- ESCO2 (establishment of sister chromatid cohesion N-acetyltransferase 2)

UMLS: C3554724
